Organism: Homo sapiens
Source: ChEA3, Enrichr query co-occurrence library
Content: the 300 genes that most often appear with the factor in gene lists submitted for enrichment analysis

Co-occurring genes (296):
GATA4, GATA3, GATA6, TINAGL1, PTP4A3, TBX3, BMP7, CXCL10, HOOK2, ALDH1A2, OSER1, PITX2, FOXQ1, FOS, BHLHE40, DLEC1, IGF2, HAND1, FOXA1, MSX1, EGR1, NR2F2, FOXC1, FOXF1, GATA2,
PITX1, DLK1, WT1, LEF1, ARID4A, FOXF2, MRTFA, TBX5, KRT7, MEIS1, PLPPR3, MAFB, AURKB, FOXA2, GDF15, LPAR1, COL1A1, PPARG, PDGFRA, TBX2, PRRX2, CDX2, TWIST1, HAND2, KRT19,
EN1, RUNX1, CDH11, IGFBP3, ESRRG, IGFBP5, SFRP2, HOOK1, PRDM16, SOX17, CLDN3, COLEC11, VCAN, NCOA3, PXDN, WNT5A, C1QTNF1, BMP2, ZIC2, CYP1B1, LMX1B, TPM2, SLC6A2, SERPINB8, MEIS2,
ISL1, COL5A1, INSM1, SPON1, COL2A1, SOX9, CACNA1A, ONECUT2, ATF3, NR2F1, MSX2, KLF4, CHD6, H19, HNF4A, FGFR2, SNAI2, MME, DKK1, ELF3, CNTFR, LGALS13, ACTA1, ACTA2, SLC16A3,
FOXC2, ASIC2, SFRP1, KDR, CRABP1, THBS1, FOSB, PTGIS, HEY1, VSIG2, FGFR3, MLXIPL, FADS1, FLRT2, NR5A1, KRT18, CACNA1H, LHX2, CA4, GBX2, CREB3L1, FOXD3, HEY2, MYL7, BMP4,
CDH2, COL3A1, TFAP2A, PAX5, ID3, HOXB5, MYCN, RORA, ALDH1A3, CBFA2T3, ALX4, PCDH7, EBF3, COL18A1, TBX4, PGF, KRT8, LHFPL3, HLX, WFDC2, SOX18, MECOM, FST, NPY, EFNA2,
SMTNL2, SMIM29, ACTC1, CDKN1C, BMPER, TBX1, EGR2, HIC1, PAX2, EPHA2, KCNH2, HOXD10, CA2, BCHE, CCN1, ANK1, LHX1, PKDCC, EPCAM, NES, DES, DHRS3, KCNQ1, GLI2, CUX2,
TFAP2C, FLNC, KIT, FLT1, CYP26B1, ADRA2C, FZD9, SMAD6, FMO4, EYA2, HOXA5, CRLF1, DUSP5, TWIST2, LMO2, MYL9, ADH7, COL13A1, TGFBI, EPAS1, TESC, COL4A2, JPH3, GPC3, SLIT1,
CXCL14, MFAP4, HMX1, TGFB2, SOX2, NPTX2, PCSK6, PGR, MEF2C, IRX1, OTX2, SLC47A1, TMEM132C, SOX8, TGM2, TNC, NPPC, CELSR1, ANGPTL4, POLR2D, NR5A2, TCF21, SHISA2, NFATC1, NNAT,
JUN, LRP2, FRZB, CACNA1G, SMOC1, CXCR4, SHISA3, HOXB2, CCND1, DUSP6, BARX1, NELL2, RET, CHST15, KLF2, GPX3, KCNMA1, EGR3, JUNB, DDR2, PBX1, ID1, BAMBI, PRRX1, GUCY1A1,
LIN28A, IRX3, IRF8, GADD45G, SOAT2, TMPRSS2, SP5, TAL1, PARM1, CFTR, SOX6, WNT11, FGFR1, EPHB3, KIF1A, ZIC3, UNC5B, GAS1, CLIC6, ATP1A2, NPNT, RSPO1, FZR1, LINGO1, ATP2A3,
TAFA5, HHAT, DLX2, WNT4, RELN, CGNL1, GSC, KIF26A, RIPK4, NGEF, SULF2, RPRM, LPL, RGS5, BDNF, NFATC2, SALL4, MN1, EOMES, DLX3, HAPLN1

Transcription factor: GATA5 (GATA binding protein 5)
